ribonucleoside-diphosphate reductase complex
Mus musculus, Gene Ontology annotations

An enzyme complex composed of 2-4 or more subunits, which usually contains nonheme iron and requires ATP for catalysis. Catalyzes the formation of 2'-deoxyribonucleoside diphosphate from ribonucleoside diphosphate, using either thioredoxin disulfide or glutaredoxin disulfide as an acceptor.

Identifier: GO:0005971
Synonyms: ribonucleotide reductase complex; RNR complex
Parent terms: is a oxidoreductase complex; part of cytosol
Aspect: cellular component
Evidence codes: IBA biological aspect of ancestor; IDA direct assay; IEA electronic annotation; IMP mutant phenotype; ISO sequence orthology; ISS sequence or structural similarity

Genes annotated directly (3):
- Rrm2b (ribonucleotide reductase M2 B (TP53 inducible)): part of, IDA PMID:11517226; IEA; ISS; ISO
- Rrm2 (ribonucleotide reductase M2): part of, IDA PMID:19176520; IMP PMID:8130196; IDA PMID:8876648; IEA; 1 more
- Rrm1 (ribonucleotide reductase M1): part of, IDA PMID:19176520; IMP PMID:8130196; IBA; IEA; 2 more
